# G protein-coupled receptor activity involved in regulation of postsynaptic membrane potential (GO:0099530)

Organism: Mus musculus
Source: miEAA, GO Annotations indirect mature

microRNAs (17):
- mmu-miR-105
- mmu-miR-149-5p
- mmu-miR-150-5p
- mmu-miR-181a-5p
- mmu-miR-291a-3p
- mmu-miR-294-3p
- mmu-miR-295-3p
- mmu-miR-297a-5p
- mmu-miR-302a-3p
- mmu-miR-302b-3p
- mmu-miR-302d-3p
- mmu-miR-30e-5p
- mmu-miR-3110-5p
- mmu-miR-5125
- mmu-miR-5127
- mmu-miR-743a-3p
- mmu-miR-743b-3p
